GAD Gene-Disease Associations
Organism: Homo sapiens
Source: Harmonizome
Gene-disease associations curated from genetic association studies

## chromosome deletion; digeorge syndrome
disease cluster belonging to disease group unknown (Genetic Association Database)
Genes: COMT

## occupational diseases; poisoning
disease cluster belonging to disease group unknown (Genetic Association Database)
Genes: MUTYH, MYH1, NUDT1, OGG1

## macular corneal dystrophy
A corneal dystrophy that is characterized by corneal haze, bilateral loss of vision, eventually necessitating corneal transplantation resulting from progressive punctate opacities in the cornea. (Human Disease Ontology, DOID_2565)
Genes: CHST6

## adult separation anxiety
disease cluster belonging to disease group unknown (Genetic Association Database)
Genes: OXT

## interpersonal sensitivity; paranoid ideation; psychoticism
disease cluster belonging to disease group psych (Genetic Association Database)
Genes: DBH

## genital neoplasms, female
Genes: TP53

## radiographic knee osteoarthritis
disease cluster belonging to disease group metabolic (Genetic Association Database)
Genes: ADAM12

## infertility, male; sex chromosome aberrations
disease cluster belonging to disease group reproduction (Genetic Association Database)
Genes: CFTR

## hepatitis b; hypersensitivity; uremia
disease cluster belonging to disease group infection (Genetic Association Database)
Genes: IL10

## eye neoplasms; melanoma; tumour of eye
disease cluster belonging to disease group cancer (Genetic Association Database)
Genes: BRCA2

## malformations of cortical development
Genes: TSC1, TSC2

## intrauterine growth retardation
An abnormal restriction of fetal growth with fetal weight below the tenth percentile for gestational age. (Human Phenotype Ontology, HP_0001511)
Genes: F13A1, F2, F5, MTHFR

## hypertension; hypotension, orthostatic
disease cluster belonging to disease group cardiovascular (Genetic Association Database)
Genes: ACE, ACE2, NEDD4L

## optic atrophy, hereditary, leber
Genes: MT-ATP6, MT-ND4, MT-ND5, MT-ND6, MT-ND1, OPA1

## retinitis pigmentosa; macular dystrophy
disease cluster belonging to disease group vision (Genetic Association Database)
Genes: FSCN2

## hyperhomocysteinemia; inflammatory bowel disease, nos; inflammatory bowel diseases
disease cluster belonging to disease group metabolic (Genetic Association Database)
Genes: MTHFR

## blind vision; blindness; corneal diseases; syndrome
disease cluster belonging to disease group unknown (Genetic Association Database)
Genes: ZNF469

## pain, postoperative
Genes: CYP2D6, HTR2A, IL1B, IL1RN, OPRM1, ZNF429

## perceptual disorders
Genes: APOE, DBH, SLC6A3

## intracerebral hemorrhage
Hemorrhage into the parenchyma of the brain. (Human Phenotype Ontology, HP_0001342)
Genes: TIMP2

## chronic fatigue
Subjective feeling of tiredness characterized by a lack of energy and motivation that persists for six months or longer. (Human Phenotype Ontology, HP_0012432)
Genes: HFE

## atherosclerosis; metabolic syndrome x
disease cluster belonging to disease group metabolic (Genetic Association Database)
Genes: APOA5

## skin sensitivity to sun
The response of human skin to sun exposure. (Experimental Factor Ontology, EFO_0004795)
Genes: ASIP, MC1R, TYR

## penile induration; peyronie disease
disease cluster belonging to disease group unknown (Genetic Association Database)
Genes: HLA-A, HLA-B, HLA-C, TGFB1

## radiographic osteoarthritis at the knee
disease cluster belonging to disease group other (Genetic Association Database)
Genes: VDR

## mild cognitive impairment
disease cluster belonging to disease group neurological (Genetic Association Database)
Genes: APOE

## bronchiolitis
A lung disease that is an inflammation of the bronchioles, the smallest air passages of the lungs. It is caused by viruses and bacteria. The disease has_symptom cough, has_symptom wheezing, has_symptom shortness of breath, has_symptom fever, has_symptom nasal flaring in infants and has_symptom bluish skin due to lack of oxygen. (Human Disease Ontology, DOID_2942)
Genes: IFNG, TLR4

## genetic predisposition to disease
Genes: GSTM1, GSTT1

## hypertension; hyperaldosteronism
disease cluster belonging to disease group cardiovascular (Genetic Association Database)
Genes: CYP11B1, CYP11B2

## endothelial function traits
disease cluster belonging to disease group cardiovascular (Genetic Association Database)
Genes: STN1

